Gene set: BIOCARTA_BAD_PATHWAY
Species: Mus musculus
Database: MSigDB 2026.2.Mm, BioCarta pathways
Description: Regulation of BAD phosphorylation. The function of the pro-apoptotic molecule BAD is regulated by phosphorylation of three sites (ser 112,136 and 155). Phosphorylation at these sites results in loss of the ability of BAD to heterodimerize with the survival proteins BCL-XL or BCL-2. Phosphorylated BAD binds to 14-3-3 and is sequestered in the cytoplasm. While ser-136 phosphorylation is concordant with the activation of Akt, Ser-112 phosphorylation requires activation of the Ras-MAPK pathway. BAD Ser 155 was found to be a major site of phosphorylation induced following stimulation by growth factors and prevented by protein kinase A inhibitors.

Members (24):
Adcy1, Akt1, Bad, Bax, Bcl2, Csf2rb, Igf1, Igf1r, Il3, Il3ra, Kit, Kitl, Mapk1, Mapk3, Pik3ca, Pik3cg, Pik3r1, Prkacb, Prkar1a, Prkar1b, Prkar2a, Prkar2b, Rps6ka1, Ywhah
